MP_ABNORMAL_BRAIN_COPPER_LEVEL
Mus musculus, MSigDB 2026.2.Mm, Mammalian Phenotype Ontology

an anomaly in the amount of copper present in brain tissue

Exact source: MP:0011213

Members (6):
Atox1, Atp7a, Slc31a1, Prnp, Slc31a2, Atp7b
